Gene set: Myocardial Stunning
Species: Homo sapiens
Database: Harmonizome dataset CTD Gene-Disease Associations
Link: http://ctdbase.org/detail.go?type=disease&acc=MESH:D017682
Set type: disease
Association: gene-disease associations by manual literature curation
Measurement: association by literature curation

Genes (10):
- TNF (tumor necrosis factor)
- ATP2A2 (ATPase sarcoplasmic/endoplasmic reticulum Ca2+ transporting 2)
- NOS2 (nitric oxide synthase 2)
- PLN (phospholamban)
- ADRB1 (adrenoceptor beta 1)
- ADRB2 (adrenoceptor beta 2)
- NPPA (natriuretic peptide A)
- KCNH2 (potassium voltage-gated channel subfamily H member 2)
- CREM (cAMP responsive element modulator)
- NFKBIA (NFKB inhibitor alpha)
